NXF1-NXT1 export pathway
Homo sapiens, Rat Genome Database Pathway Ontology annotations

The NXF1-NXT export pathway is involved in the trafficking of bulk mRNA. It is dependent upon the TREX/THO complex for receptor recruitment to the cargo.

Identifier: PW:0001625
Parent terms: is a mRNA nuclear export pathway
Evidence codes: TAS traceable author statement

Genes annotated directly (13):
- NXF1 (nuclear RNA export factor 1): TAS PMID:23583578
- SARNP (SAP domain containing ribonucleoprotein): TAS PMID:22178508
- THOC1 (THO complex subunit 1): TAS PMID:22178508
- NXT1 (nuclear transport factor 2 like export factor 1): TAS PMID:23583578
- GLE1 (GLE1 RNA export mediator): TAS PMID:23583578
- DDX39B (DExD-box helicase 39B): TAS PMID:22178508
- THOC6 (THO complex subunit 6): TAS PMID:22178508
- THOC7 (THO complex subunit 7): TAS PMID:22178508
- THOC5 (THO complex subunit 5): TAS PMID:22178508
- NUP214 (nucleoporin 214): TAS PMID:23583578
- THOC2 (THO complex subunit 2): TAS PMID:22178508
- DDX19B (DEAD-box helicase 19B): TAS PMID:23583578
- ALYREF (Aly/REF export factor): TAS PMID:22178508
